Phenotype: endocardial ring
Species: Danio rerio
Database: ZFIN single-gene phenotypes, by affected structure or process
Description: A portion of endocardial tissue that is part of the atrioventricular ring.
Identifier: ZFA:0005072
Parent terms: is a anatomical entity; is a portion of tissue; part of endocardium; part of atrioventricular ring
Aspect: zebrafish anatomy

Genes whose perturbation gives this phenotype (6):
- birc5a (baculoviral IAP repeat containing 5a): (amorphous) WT + MO1-birc5a ZDB-PUB-090330-14
- birc5b (baculoviral IAP repeat containing 5b): (decreased size) WT + MO1-birc5b ZDB-PUB-090330-14
- itga5 (integrin subunit alpha 5): (morphology) itga5<tbfe1/tbfe1> ZDB-PUB-200708-11
- mmd (monocyte to macrophage differentiation-associated): (absent) y1Tg + MO1-mmd ZDB-PUB-120724-8
- ppm1kb (protein phosphatase, Mg2+/Mn2+ dependent 1Kb): (malformed) AB + MO1-ppm1kb ZDB-PUB-070330-30
- tnni1b (troponin I type 1b (skeletal, slow)): (absent) tnni1b<zf3081/zf3081>; s843Tg ZDB-PUB-180726-6
